resistance to chemicals: increased (ammonium chloride)
Saccharomyces cerevisiae S288C, Saccharomyces Genome Database phenotype annotations

Parent terms: is a resistance to chemicals: increased

Genes whose perturbation gives this phenotype (2):
- PFK1 (6-phosphofructokinase subunit alpha): unspecified, classical genetics PMID:11221662
- PFK2 (6-phosphofructokinase subunit beta): unspecified, classical genetics PMID:11221662
